error-free translesion synthesis
Aspergillus nidulans FGSC A4, Gene Ontology annotations

The conversion of DNA-damage induced single-stranded gaps into large molecular weight DNA after replication by using a specialized DNA polymerase or replication complex to insert a defined nucleotide across the lesion. This process does not remove the replication-blocking lesions but does not causes an increase in the endogenous mutation level. For S. cerevisiae, RAD30 encodes DNA polymerase eta, which incorporates two adenines. When incorporated across a thymine-thymine dimer, it does not increase the endogenous mutation level.

Identifier: GO:0070987
Parent terms: is a translesion synthesis
Aspect: biological process
Evidence codes: IBA biological aspect of ancestor; IEA electronic annotation

Genes annotated directly (4):
- ANIA_03373 (Y-family DNA polymerase): involved in, IEA
- ANIA_03909 (putative DNA damage repair protein Mus42): involved in, IBA; IEA
- ANIA_04678 (DNA-directed DNA polymerase eta): involved in, IEA
- ANIA_05620 (putative DNA polymerase iota): involved in, IEA
